# 46,XX sex reversal 4

Organism: Homo sapiens
Source: Alliance of Genome Resources disease annotations
Evidence codes: IAGP association of genotype and phenotype

A 46,XX sex reversal that has material basis in heterozygous mutation in the NR5A1 gene on chromosome 9q33.3.

Associated genes (1):
- NR5A1 (nuclear receptor subfamily 5 group A member 1): implicated, IAGP

Identifier: DOID:0111764
Synonyms: SRXX4
Parent terms: is a autosomal dominant disease; is a 46,XX sex reversal
